Malonyl-CoA
Homo sapiens, Harmonizome dataset MW Enzyme Metabolite Associations

The S-malonyl derivative of coenzyme A. (Chemical Entities of Biological Interest Ontology, CHEBI_15531)

Link: https://www.kegg.jp/entry/C00083
Set type: metabolite
Association: protein-metabolite associations from low-throughput or high-throughput metabolomics studies
Measurement: association by data aggregation

Genes (11):
- ACACA (acetyl-CoA carboxylase alpha)
- ACACB (acetyl-CoA carboxylase beta)
- ELOVL1 (ELOVL fatty acid elongase 1)
- ELOVL2 (ELOVL fatty acid elongase 2)
- ELOVL3 (ELOVL fatty acid elongase 3)
- ELOVL4 (ELOVL fatty acid elongase 4)
- ELOVL5 (ELOVL fatty acid elongase 5)
- ELOVL6 (ELOVL fatty acid elongase 6)
- ELOVL7 (ELOVL fatty acid elongase 7)
- FASN (fatty acid synthase)
- MLYCD (malonyl-CoA decarboxylase)
